Gait abnormality
Homo sapiens, Enrichr library DisGeNET

Set type: genes associated with a disease
Resource: https://www.disgenet.org

Genes (194):
ACOX1 ADCY5 AHI1 ALDH18A1 ALS2 AP1S2 APP APTX AR ARL13B ARMC9 ARSA ASAH1 ATM ATP13A2 ATP6AP2 ATP8A2 B3GALNT2 B9D1 C19orf12 C4A CA8 CACNA1B CASK CC2D2A
CCN6 CCR1 CCT5 CEP104 CEP120 CEP41 CFL2 CHMP2B COA8 COL2A1 COL9A1 COL9A2 COL9A3 COMP CPLANE1 CSPP1 DEAF1 DKK1 DNA2 DNAJB2 DYNC1H1 DYRK1A EIF2AK3 ELOVL4 ELP1
ENTPD1 EPM2A ERAP1 ERCC8 ERLIN2 FAS FIG4 FKBP10 FKRP FKTN FLII FLNA FRRS1L FTL FUS GABRD GBA1 GBE1 GJA1 GLB1 GLRA1 GLRB GLRX5 GMPPB GNE
GPHN HLA-B HNRNPH2 HSPG2 HTRA1 HYLS1 IKBKG IL10 IL12A IL12A-AS1 IL23R INPP5E IQSEC2 KATNIP KBTBD13 KCNAB2 KIAA0586 KLRC4 L1CAM LAMP2 LARGE1 LMNA LMNB1 LYRM7 LYST
MAFB MATN3 MCOLN1 MECP2 MECR MEFV MFN2 MKS1 MMADHC MMP13 MMP2 MPZ MT-TK MTHFR MTM1 MTR MTRR MYH7 NDRG1 NEU1 NHLRC1 NIPA1 NKX2-1 NOTCH3 NPHP1
OPA1 PABPN1 PANK2 PDE8B PDGFB PDGFRB PIBF1 PLOD1 PMP22 PMPCA PNPLA6 POMGNT1 POMT1 POMT2 PRDM16 PRDM5 PRKN PRKRA PRPS1 PSEN1 RAI1 RERE RNF125 RPGRIP1L RPS6KA3
SBF1 SCN4A SIGMAR1 SKI SLC20A2 SLC39A14 SLC6A5 SLC6A8 SNORD118 SPG11 SPG21 SPTBN2 STAT4 SYT2 TAFAZZIN TANGO2 TBP TCTN1 TCTN2 TFG TLR4 TMEM237 TMEM67 TOR1A TREM2
TRPV4 TTPA TUBB2B TWNK TYROBP UBA1 UBAC2 VAMP1 VCP VDR VHL VLDLR VPS13A VPS37A WDR81 WNT1 WNT3A ZBTB20 ZNF469
